# positive regulation of cytoplasmic translation

Organism: Candida dubliniensis CD36
Source: Gene Ontology annotations
Aspect: biological process
Evidence codes: IEA electronic annotation

Any process that activates or increases the frequency, rate or extent of cytoplasmic translation.

Genes annotated directly (1):
- TOR1 (phosphatidylinositol kinase-related protein kinase): acts upstream of or within, IEA

Identifier: GO:2000767
Parent terms: is a positive regulation of translation; is a regulation of cytoplasmic translation
Regulates: positively regulates cytoplasmic translation
